Organism: Bos taurus
Source: Gene Ontology annotations
Aspect: biological process
Evidence codes: IBA biological aspect of ancestor; IEA electronic annotation

Genes annotated directly (3):
- SLC35A2 (solute carrier family 35 member A2): involved in, IEA; IBA
- SLC35A3 (solute carrier family 35 member A3): involved in, IEA
- SLC35B1 (solute carrier family 35 member B1): involved in, IBA

GO term: UDP-galactose transmembrane transport
The process in which UDP-galactose is transported across a membrane.
Identifier: GO:0072334
Synonyms: UDP-galactose membrane transport
Parent terms: is a pyrimidine nucleotide-sugar transmembrane transport
